# L-ascorbate peroxidase activity

Organism: Arabidopsis thaliana
Source: Gene Ontology annotations
Aspect: molecular function
Evidence codes: IDA direct assay; IEA electronic annotation; IMP mutant phenotype; ISS sequence or structural similarity; TAS traceable author statement

Catalysis of the reaction: L-ascorbate + H2O2 = dehydroascorbate + 2 H2O.

Genes annotated directly (4):
- APX3 (ascorbate peroxidase 3): enables, IEA; ISS PMID:9290648
- CM1 (chorismate mutase 1): enables, ISS PMID:9291097
- APX1 (ascorbate peroxidase 1): enables, IMP PMID:15608336; TAS PMID:9291097; IEA
- APX2 (ascorbate peroxidase 2): enables, TAS PMID:9144965; IEA

Genes annotated directly: enables, IEA (4):
- APX5 (ascorbate peroxidase 5)
- APX6 (ascorbate peroxidase 6)
- SAPX (stromal ascorbate peroxidase)
- TAPX (thylakoidal ascorbate peroxidase)

Shown not to apply (1):
- TL29 (ascorbate peroxidase 4): enables, IDA PMID:19828564

Identifier: GO:0016688
Parent terms: is a peroxidase activity
